DUX4 (Homo sapiens): relations recorded in curated interaction databases

DUX4 interacts with ACTG1 (IntAct/BioGRID) [PMID 26816005]; ACTL6A (BioGRID) [PMID 26816005]; ACTN1 (IntAct/BioGRID) [PMID 26816005]; ACTR1A (BioGRID) [PMID 26816005]; AHNAK (BioGRID) [PMID 26816005]; AP2A1 (IntAct/BioGRID) [PMID 26816005]; AP2B1 (IntAct) [PMID 35044719]; AP3D1 (IntAct/BioGRID) [PMID 26816005]; ARF1 (IntAct/BioGRID) [PMID 26816005]; ARF4 (IntAct) [PMID 26816005]; ARPC4 (BioGRID) [PMID 26816005]; ATF1 (BioGRID) [PMID 26816005]; ATP5F1C (IntAct/BioGRID) [PMID 26816005]; BZW2 (IntAct/BioGRID) [PMID 26816005]; C1QBP (IntAct/BioGRID) [PMID 26816005]; C7orf50 (IntAct/BioGRID) [PMID 26816005]; CALM1 (BioGRID) [PMID 26816005]; CALM2 (BioGRID) [PMID 26816005]; CALM3 (BioGRID) [PMID 26816005]; CAND1 (IntAct/BioGRID) [PMID 26816005]; CAPN2 (IntAct/BioGRID) [PMID 26816005]; CAPRIN1 (BioGRID) [PMID 26816005]; CAVIN1 (IntAct/BioGRID) [PMID 26816005]; CBX3 (IntAct/BioGRID) [PMID 26816005]; CCT2 (IntAct/BioGRID) [PMID 26816005].
DUX4 interacts with CCT3 (BioGRID) [PMID 26816005]; CCT4 (IntAct/BioGRID) [PMID 26816005]; CCT5 (BioGRID) [PMID 26816005]; CCT6A (IntAct/BioGRID) [PMID 26816005]; CCT7 (BioGRID) [PMID 26816005]; CCT8 (BioGRID) [PMID 26816005]; CLTA (IntAct/BioGRID) [PMID 26816005]; CLTC (IntAct/BioGRID) [PMID 26816005]; COPA (IntAct/BioGRID) [PMID 26816005]; CREBBP (BioGRID) [PMID 26951377]; CSE1L (IntAct/BioGRID) [PMID 26816005]; CTNNB1 (BioGRID) [PMID 26816005]; CYB561A3 (BioGRID) [PMID 26816005]; DDX17 (BioGRID) [PMID 26816005]; DDX21 (IntAct/BioGRID) [PMID 26816005]; DDX3X (IntAct/BioGRID) [PMID 26816005]; DDX5 (IntAct/BioGRID) [PMID 26816005]; DES (IntAct/BioGRID) [PMID 26816005]; DHX30 (IntAct/BioGRID) [PMID 26816005]; DHX36 (IntAct/BioGRID) [PMID 26816005]; DHX9 (IntAct/BioGRID) [PMID 26816005]; DYNC1H1 (IntAct/BioGRID) [PMID 26816005]; EEF2 (IntAct/BioGRID) [PMID 26816005]; EFTUD2 (IntAct/BioGRID) [PMID 26816005]; EIF2S3 (IntAct/BioGRID) [PMID 26816005].
DUX4 interacts with EIF3A (IntAct/BioGRID) [PMID 26816005]; EIF3B (BioGRID) [PMID 26816005]; EIF3G (BioGRID) [PMID 26816005]; EIF3I (IntAct/BioGRID) [PMID 26816005]; EIF3J (IntAct/BioGRID) [PMID 26816005]; EIF4A1 (BioGRID) [PMID 26816005]; ELAVL1 (IntAct/BioGRID) [PMID 26816005]; ENO1 (IntAct/BioGRID) [PMID 26816005]; EP300 (BioGRID) [PMID 26951377]; EPRS1 (IntAct/BioGRID) [PMID 26816005]; FASN (IntAct/BioGRID) [PMID 26816005]; FLNA (IntAct/BioGRID) [PMID 26816005]; FUS (IntAct/BioGRID) [PMID 26816005]; GAPDH (IntAct/BioGRID) [PMID 26816005]; GARS1 (IntAct/BioGRID) [PMID 26816005]; GSN (IntAct/BioGRID) [PMID 26816005]; GSTP1 (IntAct/BioGRID) [PMID 26816005]; HDAC2 (IntAct/BioGRID) [PMID 26816005]; HMGA2 (IntAct/BioGRID) [PMID 26816005]; HMGB1 (IntAct/BioGRID) [PMID 26816005]; HNRNPA1L2 (IntAct/BioGRID) [PMID 26816005]; HNRNPF (IntAct/BioGRID) [PMID 26816005]; HNRNPH1 (IntAct/BioGRID) [PMID 26816005]; HNRNPK (IntAct/BioGRID) [PMID 26816005]; HNRNPM (IntAct/BioGRID) [PMID 26816005].
DUX4 interacts with HNRNPU (IntAct/BioGRID) [PMID 26816005]; HSP90B1 (BioGRID) [PMID 26816005]; HSPD1 (IntAct/BioGRID) [PMID 26816005]; IARS1 (IntAct/BioGRID) [PMID 26816005]; IBA57 (BioGRID) [PMID 26816005]; IDE (IntAct/BioGRID) [PMID 26816005]; IGF2BP1 (IntAct/BioGRID) [PMID 26816005]; IGF2BP3 (IntAct/BioGRID) [PMID 26816005]; ILF2 (IntAct/BioGRID) [PMID 26816005]; ILF3 (IntAct/BioGRID) [PMID 26816005]; IPO13 (IntAct/BioGRID) [PMID 26816005]; IQGAP1 (IntAct/BioGRID) [PMID 26816005]; KARS1 (BioGRID) [PMID 26816005]; LARS1 (IntAct/BioGRID) [PMID 26816005]; LDHA (IntAct/BioGRID) [PMID 26816005]; LMCD1 (IntAct/BioGRID) [PMID 26816005]; LMNA (IntAct/BioGRID) [PMID 26816005]; MARS1 (IntAct/BioGRID) [PMID 26816005]; MCM7 (IntAct/BioGRID) [PMID 26816005]; MTHFD1 (IntAct/BioGRID) [PMID 26816005]; MYBBP1A (IntAct/BioGRID) [PMID 26816005]; MYH10 (IntAct/BioGRID) [PMID 26816005]; MYH9 (IntAct/BioGRID) [PMID 26816005]; MYL1 (BioGRID) [PMID 26816005]; MYL6 (IntAct/BioGRID) [PMID 26816005].
DUX4 interacts with MYL6B (IntAct/BioGRID) [PMID 26816005]; NCL (IntAct/BioGRID) [PMID 26816005]; NONO (IntAct/BioGRID) [PMID 26816005]; NOP2 (IntAct/BioGRID) [PMID 26816005]; NPM1 (IntAct/BioGRID) [PMID 26816005]; NUDC (BioGRID) [PMID 26816005]; PABPC1 (IntAct/BioGRID) [PMID 26816005]; PABPC4 (IntAct/BioGRID) [PMID 26816005]; PARP1 (IntAct/BioGRID) [PMID 26816005]; PCBP1 (IntAct/BioGRID) [PMID 26816005]; PCBP2 (IntAct/BioGRID) [PMID 26816005]; PDIA6 (IntAct/BioGRID) [PMID 26816005]; PFAS (IntAct/BioGRID) [PMID 26816005]; PKM (IntAct/BioGRID) [PMID 26816005]; PNMA5 (IntAct/BioGRID) [PMID 26816005]; POF1B (IntAct/BioGRID) [PMID 26816005]; POLR2G (IntAct/BioGRID) [PMID 26816005]; PPP2R1A (IntAct/BioGRID) [PMID 26816005]; PRDX1 (BioGRID) [PMID 26816005]; PRDX2 (BioGRID) [PMID 26816005]; PRKDC (IntAct/BioGRID) [PMID 26816005]; PRPF8 (IntAct/BioGRID) [PMID 26816005]; PSMA6 (IntAct/BioGRID) [PMID 26816005]; PSMA7 (BioGRID) [PMID 26816005]; PSMB6 (IntAct/BioGRID) [PMID 26816005].
DUX4 interacts with PSME1 (IntAct/BioGRID) [PMID 26816005]; RAB11B (IntAct/BioGRID) [PMID 26816005]; RAB1A (BioGRID) [PMID 26816005]; RAN (IntAct/BioGRID) [PMID 26816005]; RANBP1 (BioGRID) [PMID 26816005]; RARA (BioGRID) [PMID 26816005]; RBBP7 (IntAct/BioGRID) [PMID 26816005]; RBM3 (IntAct/BioGRID) [PMID 26816005]; RPL10 (IntAct/BioGRID) [PMID 26816005]; RPL10A (IntAct/BioGRID) [PMID 26816005]; RPL11 (IntAct/BioGRID) [PMID 26816005]; RPL12 (IntAct/BioGRID) [PMID 26816005]; RPL13 (IntAct/BioGRID) [PMID 26816005]; RPL14 (BioGRID) [PMID 26816005]; RPL15 (IntAct/BioGRID) [PMID 26816005]; RPL17 (IntAct/BioGRID) [PMID 26816005]; RPL18 (IntAct/BioGRID) [PMID 26816005]; RPL19 (IntAct/BioGRID) [PMID 26816005]; RPL21 (IntAct/BioGRID) [PMID 26816005]; RPL22 (IntAct/BioGRID) [PMID 26816005]; RPL23 (IntAct/BioGRID) [PMID 26816005]; RPL23A (IntAct/BioGRID) [PMID 26816005]; RPL27 (BioGRID) [PMID 26816005]; RPL27A (IntAct/BioGRID) [PMID 26816005]; RPL3 (IntAct/BioGRID) [PMID 26816005].
DUX4 interacts with RPL30 (IntAct/BioGRID) [PMID 26816005]; RPL31 (IntAct/BioGRID) [PMID 26816005]; RPL34 (BioGRID) [PMID 26816005]; RPL35 (IntAct/BioGRID) [PMID 26816005]; RPL36 (IntAct/BioGRID) [PMID 26816005]; RPL4 (IntAct/BioGRID) [PMID 26816005]; RPL6 (IntAct/BioGRID) [PMID 26816005]; RPL7 (IntAct/BioGRID) [PMID 26816005]; RPL7A (IntAct/BioGRID) [PMID 26816005]; RPL8 (IntAct/BioGRID) [PMID 26816005]; RPL9 (IntAct/BioGRID) [PMID 26816005]; RPL9P7 (IntAct/BioGRID) [PMID 26816005]; RPL9P8 (IntAct/BioGRID) [PMID 26816005]; RPN1 (IntAct/BioGRID) [PMID 26816005]; RPS10 (IntAct/BioGRID) [PMID 26816005]; RPS13 (IntAct/BioGRID) [PMID 26816005]; RPS14 (IntAct/BioGRID) [PMID 26816005]; RPS15 (IntAct/BioGRID) [PMID 26816005]; RPS15A (IntAct/BioGRID) [PMID 26816005]; RPS16 (IntAct/BioGRID) [PMID 26816005]; RPS17 (IntAct/BioGRID) [PMID 26816005]; RPS18 (IntAct/BioGRID) [PMID 26816005]; RPS2 (IntAct/BioGRID) [PMID 26816005]; RPS20 (IntAct/BioGRID) [PMID 26816005]; RPS24 (IntAct/BioGRID) [PMID 26816005].
DUX4 interacts with RPS25 (IntAct/BioGRID) [PMID 26816005]; RPS3 (IntAct/BioGRID) [PMID 26816005]; RPS3A (IntAct/BioGRID) [PMID 26816005]; RPS4X (IntAct/BioGRID) [PMID 26816005]; RPS5 (BioGRID) [PMID 26816005]; RPS6 (IntAct/BioGRID) [PMID 26816005]; RPS7 (IntAct/BioGRID) [PMID 26816005]; RPS8 (IntAct/BioGRID) [PMID 26816005]; RPS9 (IntAct/BioGRID) [PMID 26816005]; RPSA (BioGRID) [PMID 26816005]; S100A9 (BioGRID) [PMID 26816005]; SET (IntAct/BioGRID) [PMID 26816005]; SF3B1 (IntAct/BioGRID) [PMID 26816005]; SFPQ (IntAct/BioGRID) [PMID 26816005]; SHMT2 (IntAct/BioGRID) [PMID 26816005]; SLC25A3 (IntAct/BioGRID) [PMID 26816005]; SLC25A5 (IntAct/BioGRID) [PMID 26816005]; SLC25A6 (IntAct/BioGRID) [PMID 26816005]; SNRNP200 (IntAct/BioGRID) [PMID 26816005]; SNRPG (IntAct/BioGRID) [PMID 26816005]; SPRR1A (BioGRID) [PMID 26816005]; SPTAN1 (IntAct/BioGRID) [PMID 26816005]; SPTBN1 (BioGRID) [PMID 26816005]; SRP9 (IntAct/BioGRID) [PMID 26816005]; SRSF3 (IntAct/BioGRID) [PMID 26816005].
DUX4 interacts with SRSF5 (IntAct/BioGRID) [PMID 26816005]; SRSF9 (IntAct/BioGRID) [PMID 26816005]; SYNCRIP (BioGRID) [PMID 26816005]; TCP1 (IntAct/BioGRID) [PMID 26816005]; TGM3 (BioGRID) [PMID 26816005]; TPM3 (IntAct/BioGRID) [PMID 26816005]; TREX2 (BioGRID) [PMID 26816005]; TUBB (IntAct/BioGRID) [PMID 26816005]; TUBB2A (IntAct/BioGRID) [PMID 26816005]; TUBB3 (IntAct/BioGRID) [PMID 26816005]; TUBB6 (IntAct/BioGRID) [PMID 26816005]; UBC (BioGRID) [PMID 26816005]; UBE2C (IntAct/BioGRID) [PMID 26816005]; UBE2NL (IntAct/BioGRID) [PMID 26816005]; VCP (BioGRID) [PMID 26816005]; VDAC1 (IntAct/BioGRID) [PMID 26816005]; VDAC2 (IntAct/BioGRID) [PMID 26816005]; VIM (IntAct/BioGRID) [PMID 26816005]; XRCC5 (IntAct/BioGRID) [PMID 26816005]; XRCC6 (IntAct/BioGRID) [PMID 26816005]; YBX1 (IntAct/BioGRID) [PMID 26816005]; YBX3 (BioGRID) [PMID 26816005].